Organism: Candidozyma auris
Source: Gene Ontology annotations
Aspect: molecular function
Evidence codes: IEA electronic annotation

Genes annotated directly (3):
- CJI97_004615: enables, IEA
- CJI97_000615: enables, IEA
- B9J08_004837: enables, IEA

Further genes annotated to more specific terms (13):
- B9J08_000613
- B9J08_000740
- B9J08_001660
- B9J08_002089
- B9J08_002774
- B9J08_004263
- B9J08_004666
- B9J08_005061
- CJI97_001650
- CJI97_002829
- CJI97_003682
- CJI97_004130
- GDH2 (glutamate dehydrogenase (NAD(+)))

GO term: oxidoreductase activity, acting on the CH-NH2 group of donors
Catalysis of an oxidation-reduction (redox) reaction in which a CH-NH2 group acts as a hydrogen or electron donor and reduces a hydrogen or electron acceptor.
Identifier: GO:0016638
Parent terms: is a oxidoreductase activity
Child terms with annotated genes: glutamate synthase activity (2); oxidoreductase activity, acting on the CH-NH2 group of donors, NAD or NADP as acceptor (4); oxidoreductase activity, acting on the CH-NH2 group of donors, oxygen as acceptor (10); oxidoreductase activity, acting on the CH-NH2 group of donors, disulfide as acceptor (1)
